Organism: Canis lupus familiaris
Source: Gene Ontology annotations
Aspect: biological process
Evidence codes: IBA biological aspect of ancestor; IEA electronic annotation

Genes annotated directly (1):
- TSLP (thymic stromal lymphopoietin): involved in, IBA; IEA

Genes annotated directly: involved in, IEA (5):
RARA, GATA3, SPHK2, PRKCZ, IL1RAP

GO term: positive regulation of interleukin-13 production
Any process that activates or increases the frequency, rate, or extent of interleukin-13 production.
Identifier: GO:0032736
Synonyms: positive regulation of IL-13 production; up regulation of interleukin-13 production; up-regulation of interleukin-13 production; upregulation of interleukin-13 production
Parent terms: is a positive regulation of cytokine production; is a regulation of interleukin-13 production
Regulates: positively regulates interleukin-13 production
